# negative regulation of interleukin-23 production

Organism: Sus scrofa
Source: Gene Ontology annotations
Aspect: biological process
Evidence codes: IEA electronic annotation

Any process that stops, prevents, or reduces the frequency, rate, or extent of interleukin-23 production.

Genes annotated directly (1):
- TLR4 (toll like receptor 4): involved in, IEA

Identifier: GO:0032707
Synonyms: down regulation of interleukin-23 production; down-regulation of interleukin-23 production; downregulation of interleukin-23 production; negative regulation of IL-23 production
Parent terms: is a negative regulation of cytokine production; is a regulation of interleukin-23 production
Regulates: negatively regulates interleukin-23 production
